Organism: Homo sapiens
Source: CellMarker 2.0
Tissue: Colorectum
Condition: Colorectal Cancer

Marker genes (2):
- ENTPD1 (ectonucleoside triphosphate diphosphohydrolase 1): reported as CD39; review (PMID 33820811)
- ITGAE (integrin subunit alpha E): reported as CD103; review (PMID 33820811)

Cell type: CD8+ T cell, Colorectum, Colorectal Cancer
Cell Ontology: CL:0000625
Papers: Robust Antitumor Immunity in a Patient with Metastatic Colorectal Cancer Treated with Cytotoxic Regimens. Cancer immunology research 2021 (PMID 33820811)
